Mi-2
Drosophila melanogaster, GTRD 18.06

Method: at least one ChIP-seq meta-cluster of the factor in the promoter, -1000 to +100 bp from the transcription start site

Bound genes (14):
CG3793, Jhbp12, CG8281, CG1142, CG43980, pbl, His-Psi:CR33805, CG13675, Mad, CG13622, blot, lncRNA:CR45956, comm3, Gli
